# protein unfolding

Organism: Macaca mulatta
Source: Gene Ontology annotations
Aspect: biological process
Evidence codes: IBA biological aspect of ancestor; IEA electronic annotation

The process of assisting in the disassembly of non-covalent linkages in a protein or protein aggregate, often where the proteins are in a non-functional or denatured state.

Genes annotated directly (2):
- PEX1 (peroxisomal biogenesis factor 1): involved in, IBA; IEA
- PEX6 (peroxisomal biogenesis factor 6): involved in, IBA; IEA

Genes annotated directly: involved in, IEA (5):
- ANGPTL4 (angiopoietin like 4)
- MYOD1 (myogenic differentiation 1)
- UBXN6 (UBX domain protein 6)
- UBXN2B (UBX domain protein 2B)
- VCP (valosin containing protein)

Identifier: GO:0043335
Parent terms: is a cellular process
